# SH2D1B

Organism: Homo sapiens
Source: Harmonizome dataset Pathway Commons Protein-Protein Interactions
Set type: interacting protein
Association: protein-protein associations from low-throughput or high-throughput protein-protein interaction data
Measurement: association by data aggregation

SH2 domain containing 1B. By binding phosphotyrosines through its free SRC (MIM 190090) homology-2 (SH2) domain, EAT2 regulates signal transduction through receptors expressed on the surface of antigen-presenting cells (Morra et al., 2001 [PubMed 11689425]).[supplied by OMIM, Mar 2008] (NCBI Entrez Gene Database, 117157)

Genes (16):
LY9 PRDX1 DAPP1 AR TGFB1I1 GAB1 PECAM1 PTPN18 ERBB2 CD84 MET SLAMF1 INPP5D CD244 KIT APP

Link: http://www.ncbi.nlm.nih.gov/gene/117157
